GO term: U5 snRNP
Organism: Schizosaccharomyces pombe
Source: Gene Ontology annotations
Aspect: cellular component
Evidence codes: IBA biological aspect of ancestor; IDA direct assay; IEA electronic annotation; ISO sequence orthology
A ribonucleoprotein complex that contains small nuclear RNA U5, a heptameric ring of Sm proteins, as well as several proteins that are unique to the U5 snRNP, most of which remain associated with the U5 snRNA both while the U5 snRNP is free or assembled into a series of spliceosomal complexes.
Identifier: GO:0005682
Synonyms: snRNP U5
Parent terms: is a spliceosomal snRNP complex

Genes annotated directly (23):
- brr2: part of, IDA PMID:21386897; IDA PMID:24014766; IEA
- lsm3 (U6 snRNP-associated protein Lsm3): part of, IDA PMID:26292707
- lsm8 (U6 snRNP-associated protein Lsm8): part of, IDA PMID:26292707
- spf38: part of, IDA PMID:21386897; IDA PMID:24014766; IDA PMID:26292707; IEA
- smb1: part of, IDA PMID:24014766; IBA
- lsm2 (U6 snRNP-associated core protein): part of, IDA PMID:26292707
- prp18 (U5 snRNP-associated protein Prp18): part of, IBA
- lsm4 (U6 snRNP-associated protein Lsm4): part of, IDA PMID:26292707
- smd1: part of, IDA PMID:24014766; IBA
- spp42: part of, IDA PMID:21386897; IDA PMID:24014766; IDA PMID:26292707; IBA; 1 more
- aar2 (U5 snRNP-associated protein Aar2): part of, ISO; IBA
- lin1: part of, IEA; IBA
- lsm6 (U6 snRNP-associated protein Lsm6): part of, IDA PMID:26292707
- lsm5 (U6 snRNP-associated protein Lsm5): part of, IDA PMID:26292707
- smd2: part of, IDA PMID:24014766; IBA; IEA
- dim1: part of, IBA
- smg1: part of, IDA PMID:24014766; IBA
- sme1: part of, IDA PMID:24014766; IBA
- lsm7 (U6 snRNP-associated protein Lsm7): part of, IDA PMID:26292707
- smf1: part of, IDA PMID:24014766
- smd3: part of, IDA PMID:24014766; IBA
- prp28 (U5 snRNP-associated protein Prp28): part of, ISO
- cwf10 (GTPase Cwf10): part of, IDA PMID:21386897; IDA PMID:24014766; IDA PMID:26292707; IEA
